Organism: Aspergillus nidulans FGSC A4
Source: Gene Ontology annotations
Aspect: cellular component
Evidence codes: IEA electronic annotation

Genes annotated directly (1):
- ANIA_11104 (WASP family protein): part of, IEA

GO term: WASH complex
A protein complex that localizes at the surface of endosomes, where it recruits and activates the Arp2/3 complex to induce actin polymerization. In human, the WASH complex is composed of F-actin-capping protein subunits alpha and beta, WASH1, FAM21, KIAA1033, KIAA0196 and CCDC53.
Identifier: GO:0071203
Parent terms: is a protein-containing complex; part of cytoplasm
